Organism: Homo sapiens
Source: Harmonizome dataset GeneRIF Biological Term Annotations
Set type: biological term
Association: gene-biological term associations from literature-supported statements describing functions of genes
Measurement: association by literature curation

Genes (8):
- CLECL1 (C-type lectin like 1)
- TNF (tumor necrosis factor)
- IFNG (interferon gamma)
- PPARG (peroxisome proliferator activated receptor gamma)
- IFNA1 (interferon alpha 1)
- HTR2B (5-hydroxytryptamine receptor 2B)
- HTR7 (5-hydroxytryptamine receptor 7)
- IL10 (interleukin 10)

Gene set: skews
